microtubule cytoskeleton
Rattus norvegicus, Gene Ontology annotations

The part of the cytoskeleton (the internal framework of a cell) composed of microtubules and associated proteins.

Identifier: GO:0015630
Parent terms: is a cytoskeleton
Child terms with annotated genes: manchette (31); microtubule organizing center (786); spindle (406); microtubule (367); microtubule associated complex (135); cortical microtubule cytoskeleton (5)
Aspect: cellular component
Further genes annotated only to more specific terms: 1060
Evidence codes: IBA biological aspect of ancestor; IDA direct assay; IEA electronic annotation; ISO sequence orthology; ISS sequence or structural similarity

Genes annotated directly (18):
- Map7d1 (MAP7 domain containing 1): is active in, IBA | located in, IEA; ISS; ISO
- Tuba1b (tubulin, alpha 1B): is active in, ISS; ISO | located in, ISO
- Tubb6 (tubulin, beta 6 class V): is active in, ISO | located in, ISO
- Fmr1 (fragile X messenger ribonucleoprotein 1): located in, IDA PMID:17881655
- Jakmip1 (janus kinase and microtubule interacting protein 1): located in, IDA PMID:17532644
- Spast (spastin): colocalizes with, ISS | located in, IEA; ISO
- Adcy10 (adenylate cyclase 10): colocalizes with, ISS; IEA | located in, ISO
- Tubb3 (tubulin, beta 3 class III): is active in, ISS; IEA; ISO | located in, IEA; ISO
- Gapdh (glyceraldehyde-3-phosphate dehydrogenase): located in, IDA PMID:15312048
- Dvl1 (dishevelled segment polarity protein 1): located in, IDA PMID:15608632; IEA; ISO
- Tubb5 (tubulin, beta 5 class I): is active in, ISO | located in, IEA; ISO
- Map7d2 (MAP7 domain containing 2): is active in, IBA | located in, IDA PMID:35470240; IEA
- Kif3c (kinesin family member 3C): located in, IDA PMID:17881655
- Tubb4a (tubulin, beta 4A class IVa): is active in, ISO | located in, ISO
- Kif5b (kinesin family member 5B): located in, IDA PMID:15147841
- Fer (FER tyrosine kinase): colocalizes with, ISS; IEA | located in, ISO
- Tubb4b (tubulin, beta 4B class IVb): is active in, ISO | located in, ISO
- Chp1 (calcineurin-like EF-hand protein 1): located in, IDA PMID:10512881; IDA PMID:14657246; IDA PMID:15312048

Genes annotated directly: located in, ISS; ISO (6):
- Drc4 (dynein regulatory complex subunit 4)
- Mid1ip1 (MID1 interacting protein 1)
- Shtn1 (shootin 1)
- Spata7 (spermatogenesis associated 7)
- Ttll10 (tubulin tyrosine ligase like 10)
- Tubb2b (tubulin, beta 2B class IIb)

Genes annotated directly: located in, ISO (67):
Mark4 Eml1 Poln Dctn1 Mtus1 Tuba3a Tuba1c Clrn1 Ss18 Macf1 Rusc1 Mast2 Kif3a Mtus2 Slain2 Dpysl2 Haus3 Nudcd2 Ccnb2 Dnai7 Vps41 Kif17 Diaph3 Nav2 Strbp
Hmmr Kif3b Tubb2a Mfn2 Kncn Tuba1a Mapre1 Alms1 Snx10 Clns1a Tex35 Spry2 Tuba8 Klhl4 Pcif1 Birc5 Ccdc50 Plk1 Clic4 Dnm1l Clip2 Diaph1 Cdc42 Aurka Axin1
Incenp Hook1 Clip1 Cdc42ep4 Sac3d1 Klhl5 Map1s Vapa Cdc42ep2 Gtf2f2 Specc1l Tuba4a Taok1 Kif2c Gan Ofcc1 Tuba3b

Genes annotated directly: is active in, IBA | located in, ISO (10):
- Ccser2 (coiled-coil serine-rich protein 2)
- Fmn1 (formin 1)
- Map4 (microtubule-associated protein 4)
- Mapt (microtubule-associated protein tau)
- Nav1 (neuron navigator 1)
- Psrc1 (proline and serine rich coiled-coil 1)
- Septin10 (septin 10)
- Septin2 (septin 2)
- Septin9 (septin 9)
- Tbca (tubulin folding cofactor A)

Genes annotated directly: located in, IEA; ISO (55):
- Hdac6 (histone deacetylase 6)
- Dnaja1 (DnaJ heat shock protein family (Hsp40) member A1)
- Map7 (microtubule-associated protein 7)
- Cdca8 (cell division cycle associated 8)
- Mycbp2 (MYC binding protein 2)
- Ttll3 (tubulin tyrosine ligase like 3)
- Camsap3 (calmodulin regulated spectrin-associated protein family, member 3)
- Dst (dystonin)
- Apc2 (APC regulator of WNT signaling pathway 2)
- Prc1 (protein regulator of cytokinesis 1)
- Mapre3 (microtubule-associated protein, RP/EB family, member 3)
- Sack1d (scaffolding CK1 anchoring protein D)
- Neil2 (nei-like DNA glycosylase 2)
- Cep131 (centrosomal protein 131)
- Atxn7 (ataxin 7)
- Arl13b (ARF like GTPase 13B)
- Eml4 (EMAP like 4)
- Eml3 (EMAP like 3)
- Apc (APC regulator of WNT signaling pathway)
- Lyst (lysosomal trafficking regulator)
- Katnal1 (katanin catalytic subunit A1 like 1)
- Ppp1r42 (protein phosphatase 1, regulatory subunit 42)
- Ift43 (intraflagellar transport 43)
- Aurkb (aurora kinase B)
- Dtnbp1 (dystrobrevin binding protein 1)
- Ranbp10 (RAN binding protein 10)
- Ttll6 (tubulin tyrosine ligase like 6)
- Fes (FES proto-oncogene, tyrosine kinase)
- Kifap3 (kinesin-associated protein 3)
- Anapc7 (anaphase promoting complex subunit 7)
- Ckap2l (cytoskeleton associated protein 2-like)
- AABR07028902.1
- Kif18a (kinesin family member 18A)
- Gas2l3 (growth arrest-specific 2 like 3)
- Mid1 (midline 1)
- Tpx2 (TPX2, microtubule nucleation factor)
- Cul3 (cullin 3)
- Katnb1 (katanin regulatory subunit B1)
- Mapre2 (microtubule-associated protein, RP/EB family, member 2)
- Cenpe (centromere protein E)
- Map9 (microtubule-associated protein 9)
- Cenpv (centromere protein V)
- Ccna1 (cyclin A1)
- Camsap2 (calmodulin regulated spectrin-associated protein family, member 2)
- Kif20b (kinesin family member 20B)
- Pknox2 (PBX/knotted 1 homeobox 2)
- Ska1 (spindle and kinetochore associated complex subunit 1)
- Fam161b (FAM161 centrosomal protein B)
- Clasp2 (cytoplasmic linker associated protein 2)
- Enkd1 (enkurin domain containing 1)
- Sarm1 (sterile alpha and TIR motif containing 1)
- Thap6 (THAP domain containing 6)
- Chmp5 (charged multivesicular body protein 5)
- Clasp1 (cytoplasmic linker associated protein 1)
- Tubb1 (tubulin, beta 1 class VI)

Genes annotated directly: located in, IEA (23):
AABR07031491.2, Ccdc38, Ccdc42, Cep43, Cfap100, Cfap73, Cimip2a, Cimip2b, Cimip2c, Cntrl, Cpeb1, Dctn6, Dnai1, Enkur, Lats2, Map7d3, Nek2, Spag6l, Ttbk1, Ttbk2, Ttll4, Ttll5, Ttll7

Genes annotated directly: is active in, IBA | located in, IEA; ISO (8):
Bmerb1, Ckap2, Pafah1b1, Rassf1, Septin12, Spag6, Tekt1, Ttll8

Genes annotated directly: is active in, IBA (24):
- Agbl1 (AGBL carboxypeptidase 1)
- Agbl2 (AGBL carboxypeptidase 2)
- Agbl3 (AGBL carboxypeptidase 3)
- Agbl5 (AGBL carboxypeptidase 5)
- Arl2 (ARF like GTPase 2)
- Arl3 (ARF like GTPase 3)
- Fbxw11 (F-box and WD repeat domain containing 11)
- Lrriq1 (leucine-rich repeats and IQ motif containing 1)
- Map2 (microtubule-associated protein 2)
- Mast1 (microtubule associated serine/threonine kinase 1)
- Mastl (microtubule associated serine/threonine kinase-like)
- Septin1 (septin 1)
- Septin11 (septin 11)
- Septin14 (septin 14)
- Septin3 (septin 3)
- Septin4 (septin 4)
- Septin5 (septin 5)
- Septin6 (septin 6)
- Septin7 (septin 7)
- Septin8 (septin 8)
- Tekt2 (tektin 2)
- Tekt3 (tektin 3)
- Tekt4 (tektin 4)
- Tekt5 (tektin 5)
